Organism: Homo sapiens
Source: Harmonizome dataset HMDB Metabolites of Enzymes
Set type: metabolite
Association: protein-metabolite associations by manual literature curation
Measurement: association by literature curation

Genes (5):
- ADRB2 (adrenoceptor beta 2)
- ADRB1 (adrenoceptor beta 1)
- CYP2D6 (cytochrome P450 family 2 subfamily D member 6 (gene/pseudogene))
- ABCB1 (ATP binding cassette subfamily B member 1)
- CYP2C19 (cytochrome P450 family 2 subfamily C member 19)

Gene list: Timolol
1,2,5-Thiadiazole substituted at the 3 position by a 3-(tert-butylamino)-2-hydroxypropoxy group and at the 4 position by a morpholin-4-yl group. The (S)-(-) enantiomer, also known as timolol, is a beta-adrenergic antagonist and is used in the mangement of glaucoma, hypertension, angina pectoris and myocardial infarction, and for the prevention of migraine. (Chemical Entities of Biological Interest Ontology, CHEBI_39465)
Link: http://www.hmdb.ca/metabolites/HMDB14517
